Gene list: PMC10330983-ab-22-0432-Supplementary-Table-10.pdf-59-KCMF1 KCMF1
Species: Homo sapiens
Database: Enrichr library Rummagene transcription factors
Study: PMC10330983
Set type: gene sets mined from supplementary tables of open-access papers
Resource: https://rummagene.com/

Genes (10):
- KCMF1 (potassium channel modulatory factor 1)
- KCNA2 (potassium voltage-gated channel subfamily A member 2)
- KCNB2 (potassium voltage-gated channel subfamily B member 2)
- KCND2 (potassium voltage-gated channel subfamily D member 2)
- KCNIP4 (potassium voltage-gated channel interacting protein 4)
- KCNK13 (potassium two pore domain channel subfamily K member 13)
- KDM6A (lysine demethylase 6A)
- KHDRBS3 (KH RNA binding domain containing, signal transduction associated 3)
- KIAA1549L (KIAA1549 like)
- KIDINS220 (kinase D interacting substrate 220)
